Hepatocytes, Brain
Mus musculus, singleCellBase

Papers: Genetic mapping of etiologic brain cell types for obesity
Tissue: Brain

Markers, PMID 32955435 (1):
Apoa2
